microRNA set: synaptic transmission involved in micturition (GO:0060084)
Species: Homo sapiens
Database: miEAA, GO Annotations indirect mature

microRNAs (14):
hsa-miR-1291, hsa-miR-30c-1-3p, hsa-miR-30c-2-3p, hsa-miR-3192-5p, hsa-miR-335-5p, hsa-miR-4292, hsa-miR-514b-5p, hsa-miR-6731-5p, hsa-miR-6775-3p, hsa-miR-6788-5p, hsa-miR-6791-5p, hsa-miR-6873-5p, hsa-miR-6878-5p, hsa-miR-8085
